# cellular response to 2,3,7,8-tetrachlorodibenzodioxine

Organism: Macaca mulatta
Source: Gene Ontology annotations
Aspect: biological process
Evidence codes: IEA electronic annotation

Any process that results in a change in state or activity of a cell (in terms of movement, secretion, enzyme production, gene expression, etc.) as a result of a 2,3,7,8-tetrachlorodibenzodioxine stimulus.

Genes annotated directly (2):
- SLC46A3 (solute carrier family 46 member 3): involved in, IEA
- AHR (aryl hydrocarbon receptor): involved in, IEA

Identifier: GO:1904613
Synonyms: cellular response to dioxin; cellular response to TCDD
Parent terms: is a cellular response to chemical stimulus; is a response to 2,3,7,8-tetrachlorodibenzodioxine
